Curated Gene Ontology annotations of one organism
Evidence codes: EXP inferred from experiment; IPI physical interaction; ISS sequence or structural similarity

extracellular region (cellular component, GO:0005576)
- Q6H3D2 (Basic phospholipase A2 homolog Ts-K49b): located in, EXP PMID:12959640
- P0DJQ2 (Basic phospholipase A2 homolog CTs-K49c): located in, EXP PMID:12959640
- P0DM87 (Zinc metalloproteinase-disintegrin stejnitin): located in, EXP PMID:17403531
- Q6H3D1 (Basic phospholipase A2 homolog CTs-K49b): located in, EXP PMID:12959640
- Q6H3D7 (Basic phospholipase A2 homolog CTs-R6): located in, EXP PMID:12959640
- P0DJQ1 (Basic phospholipase A2 homolog): located in, EXP PMID:12959640
- Q6WP39 (L-amino-acid oxidase): located in, EXP PMID:12963032
- Q6H3D5 (Basic phospholipase A2 homolog CTs-K49a): located in, EXP PMID:12959640
- P82896 (Acidic phospholipase A2 5): located in, EXP PMID:25447533
- Q6H3D3 (Basic phospholipase A2 homolog Ts-K49c): located in, EXP PMID:12959640
- Q6H3D4 (Basic phospholipase A2 homolog Ts-K49a): located in, EXP PMID:12959640

mitochondrial inner membrane (cellular component, GO:0005743)
- MT-CYB (Cytochrome b): located in, ISS

A2-type glycerophospholipase activity (molecular function, GO:0004623)
- P82896: enables, EXP PMID:25447533

L-amino-acid oxidase activity (molecular function, GO:0001716)
- Q6WP39: enables, ISS

identical protein binding (molecular function, GO:0042802)
- P82896: enables, IPI with UniProtKB:P82896 PMID:25447533

Organism: Trimeresurus stejnegeri
